Disease: Meester-Loeys syndrome
Species: Rattus norvegicus
Database: Alliance of Genome Resources disease annotations
Description: A syndrome characterized by early-onset aortic aneurysm and dissection in hemizygous males and variable presentation from unaffected to fatal aortic dissection in heterozygous females, as well as facial dysmorphism, connective tissue anomalies, and features of Loeys-Dietz syndrome that has material basis in mutation in BGN on chromosome Xq28.
Identifier: DOID:0111861
Synonyms: MRLS
Parent terms: is a X-linked monogenic disease; is a syndrome
Evidence codes: IEA electronic annotation

Associated genes (1):
- Bgn (biglycan): implicated via orthology, IEA based on BGN (Hsa)
